microRNA set: SEMA3F
Species: Homo sapiens
Database: miEAA, miRTarBase mature

microRNAs (30):
- hsa-miR-1277-5p
- hsa-miR-149-3p
- hsa-miR-185-3p
- hsa-miR-1908-5p
- hsa-miR-190a-3p
- hsa-miR-3145-3p
- hsa-miR-3154
- hsa-miR-3179
- hsa-miR-3937
- hsa-miR-4434
- hsa-miR-4516
- hsa-miR-4656
- hsa-miR-4706
- hsa-miR-4728-5p
- hsa-miR-4749-5p
- hsa-miR-4755-3p
- hsa-miR-5011-5p
- hsa-miR-5703
- hsa-miR-6083
- hsa-miR-6085
- hsa-miR-656-3p
- hsa-miR-663a
- hsa-miR-6770-5p
- hsa-miR-6777-5p
- hsa-miR-6785-5p
- hsa-miR-6787-5p
- hsa-miR-6813-5p
- hsa-miR-6878-5p
- hsa-miR-6883-5p
- hsa-miR-6889-5p
